CSNK1G3 (Homo sapiens): relations recorded in curated interaction databases

CSNK1G3 interacts with ABI1 (BioGRID) [PMID 35271311]; ABI2 (BioGRID) [PMID 35271311]; ACACA (IntAct/BioGRID) [PMID 32707033]; ACACB (IntAct/BioGRID) [PMID 32707033]; ACTB (IntAct/BioGRID) [PMID 26496610]; AHCY (IntAct) [PMID 28877994]; ALPK2 (BioGRID) [PMID 33961781]; ANKRD13A (IntAct/BioGRID) [PMID 28514442, 33961781]; ANKRD13D (IntAct/BioGRID) [PMID 28514442, 33961781]; ANLN (BioGRID) [PMID 31586073, 33961781]; APBA1 (BioGRID) [PMID 33961781]; ARF6 (BioGRID) [PMID 34079125]; ARIH1 (BioGRID) [PMID 33961781]; ARRDC3 (IntAct/BioGRID) [PMID 28514442, 33961781]; ATP6V0A1 (BioGRID) [PMID 33961781]; BAIAP2 (BioGRID) [PMID 35271311]; BAIAP2L1 (BioGRID) [PMID 35271311]; BTNL9 (BioGRID) [PMID 33961781]; CACNG5 (IntAct/BioGRID) [PMID 28514442]; CACUL1 (BioGRID) [PMID 33961781]; CAV1 (BioGRID) [PMID 34079125]; CDC42 (BioGRID) [PMID 31871319]; CERS2 (BioGRID) [PMID 33961781]; CERT1 (IntAct/BioGRID) [PMID 32707033]; CFTR (IntAct) [PMID 36012204].
CSNK1G3 interacts with CLSPN (BioGRID) [PMID 21680713]; CRCP (BioGRID) [PMID 33961781]; CSNK1G1 (IntAct/BioGRID) [PMID 28514442, 33961781]; CSNK1G2 (IntAct/BioGRID) [PMID 28514442, 32707033, 33961781]; CTTN (IntAct) [PMID 28877994]; CXCL6 (BioGRID) [PMID 33961781]; CYFIP1 (BioGRID) [PMID 35271311]; CYP2S1 (IntAct/BioGRID) [PMID 28514442, 33961781]; DBNDD2 (BioGRID) [PMID 16618118]; DNAJC5 (BioGRID) [PMID 33961781]; DRICH1 (IntAct/BioGRID) [PMID 32296183]; DUSP22 (IntAct/BioGRID) [PMID 28514442]; EDIL3 (BioGRID) [PMID 33961781]; EIF1AD (BioGRID) [PMID 33961781]; ELAVL1 (BioGRID) [PMID 19322201]; ESR2 (BioGRID) [PMID 29509190]; FAXC (BioGRID) [PMID 33961781]; FLOT1 (BioGRID) [PMID 33961781]; FLOT2 (BioGRID) [PMID 33961781]; GAGE5 (BioGRID) [PMID 33961781]; GJB7 (IntAct/BioGRID) [PMID 28514442, 33961781]; GPR156 (IntAct/BioGRID) [PMID 28514442, 33961781]; HASPIN (IntAct/BioGRID) [PMID 32707033]; HDAC6 (BioGRID) [PMID 35676659]; HRAS (IntAct/BioGRID) [PMID 30194290].
CSNK1G3 interacts with IRF3 (BioGRID) [PMID 33961781]; ISG20 (IntAct/BioGRID) [PMID 28514442, 33961781]; KCNA4 (BioGRID) [PMID 33961781]; KCNJ2 (IntAct) [PMID 32541000]; KCNK3 (IntAct) [PMID 36012204]; KIF14 (BioGRID) [PMID 31586073]; KRAS (IntAct/BioGRID) [PMID 30194290, 34079125]; KRTAP10-10 (IntAct/BioGRID) [PMID 32296183]; LAMP1 (BioGRID) [PMID 34079125]; LAMP2 (BioGRID) [PMID 34079125]; LAMP3 (BioGRID) [PMID 34079125]; LAMTOR1 (BioGRID) [PMID 33961781, 34079125]; LAMTOR2 (BioGRID) [PMID 33961781]; LIMA1 (IntAct/BioGRID) [PMID 26496610]; LRRK2 (IntAct) [PMID 25500533]; LYN (BioGRID) [PMID 34079125]; MALL (BioGRID) [PMID 33961781]; MARCHF1 (BioGRID) [PMID 33961781]; MDFI (IntAct/BioGRID) [PMID 32296183]; MED21 (IntAct/BioGRID) [PMID 28514442, 33961781]; MRAP2 (IntAct/BioGRID) [PMID 28514442, 33961781]; MRPL34 (IntAct/BioGRID) [PMID 28514442, 33961781]; MYC (BioGRID) [PMID 35013218]; MYCN (BioGRID) [PMID 35013218]; NAPA (IntAct) [PMID 28877994].
CSNK1G3 interacts with NAPG (IntAct) [PMID 28877994]; NCKAP1 (BioGRID) [PMID 35271311]; NCSTN (BioGRID) [PMID 33961781]; NHSL3 (BioGRID) [PMID 35271311]; NRAS (IntAct/BioGRID) [PMID 30194290]; NSF (BioGRID) [PMID 20562859]; NUPR1 (BioGRID) [PMID 32780723]; PHGDH (IntAct) [PMID 28877994]; PLEKHA4 (BioGRID) [PMID 31091453]; PLEKHA7 (IntAct) [PMID 28877994]; PPP1R14A (BioGRID/HPRD) [PMID 15003508]; PRKN (BioGRID) [PMID 35256949]; PROSER2 (IntAct/BioGRID) [PMID 28514442, 33961781]; PTP4A3 (BioGRID) [PMID 33961781]; RAB11A (BioGRID) [PMID 34079125]; RAB2A (BioGRID) [PMID 34079125]; RAB35 (BioGRID) [PMID 34079125]; RAB5C (BioGRID) [PMID 34079125]; RAC1 (BioGRID) [PMID 31871319]; RAC2 (BioGRID) [PMID 31871319]; RAC3 (BioGRID) [PMID 31871319]; RD3 (BioGRID) [PMID 26186194]; RHOA (BioGRID) [PMID 31871319]; RHOB (BioGRID) [PMID 31871319, 34079125]; RHOC (BioGRID) [PMID 31871319].
CSNK1G3 interacts with RHOD (BioGRID) [PMID 31871319]; RHOG (BioGRID) [PMID 31871319]; RHOQ (BioGRID) [PMID 31871319]; RHOU (BioGRID) [PMID 31871319]; RIGI (BioGRID) [PMID 32513696]; RND2 (BioGRID) [PMID 31871319]; RNF11 (IntAct/BioGRID) [PMID 28514442, 33961781]; RPL23 (BioGRID) [PMID 33961781]; RPN1 (IntAct) [PMID 28877994]; RPRD1B (IntAct) [PMID 28877994]; RPSA (IntAct) [PMID 28877994]; RRBP1 (IntAct) [PMID 28877994]; RSPRY1 (IntAct) [PMID 28877994]; S1PR2 (IntAct/BioGRID) [PMID 28514442, 33961781]; SAA1 (BioGRID) [PMID 33961781]; SAFB (IntAct) [PMID 28877994]; SDC1 (IntAct/BioGRID) [PMID 28514442, 33961781]; SDC4 (IntAct) [PMID 28877994]; SEC13 (IntAct) [PMID 28877994]; SEC23A (IntAct) [PMID 28877994]; SEC23B (IntAct) [PMID 28877994]; SEC24C (IntAct) [PMID 28877994]; SEH1L (IntAct) [PMID 28877994]; SEMA7A (IntAct) [PMID 28877994]; SEPHS1 (IntAct) [PMID 28877994].
CSNK1G3 interacts with SEPTIN2 (IntAct) [PMID 28877994]; SEPTIN7 (IntAct) [PMID 28877994]; SERHL2 (IntAct/BioGRID) [PMID 28514442, 33961781]; SERPINH1 (IntAct) [PMID 28877994]; SET (IntAct) [PMID 28877994]; SETD1A (IntAct) [PMID 28877994]; SF1 (IntAct) [PMID 28877994]; SFPQ (IntAct) [PMID 28877994]; SGF29 (IntAct) [PMID 28877994]; SGTA (IntAct) [PMID 28877994]; SH3GL1 (IntAct) [PMID 28877994]; SH3KBP1 (IntAct) [PMID 28877994]; SHKBP1 (IntAct) [PMID 28877994]; SIPA1L3 (IntAct) [PMID 28877994]; SLBP (IntAct) [PMID 28877994]; SLC22A4 (BioGRID) [PMID 33961781]; SLC25A41 (IntAct/BioGRID) [PMID 26186194, 28514442, 33961781]; SLC31A1 (BioGRID) [PMID 33961781]; SLC37A3 (IntAct/BioGRID) [PMID 28514442, 33961781]; SLITRK2 (BioGRID) [PMID 33961781]; SMN1 (IntAct) [PMID 28877994]; SMN2 (IntAct) [PMID 28877994]; SMTN (IntAct) [PMID 28877994]; SNRNP70 (IntAct) [PMID 28877994]; SNW1 (IntAct) [PMID 28877994].
CSNK1G3 interacts with SNX9 (IntAct) [PMID 28877994]; SORBS1 (IntAct) [PMID 28877994]; SORBS2 (IntAct) [PMID 28877994]; SPINT1 (IntAct) [PMID 28877994]; SPTAN1 (IntAct) [PMID 28877994]; SPTBN1 (IntAct) [PMID 28877994]; SQSTM1 (IntAct) [PMID 28877994]; SRC (IntAct) [PMID 28877994]; SRRM2 (IntAct) [PMID 28877994]; SRRT (IntAct) [PMID 28877994]; SSR1 (IntAct) [PMID 28877994]; STOML2 (IntAct) [PMID 28877994]; STON2 (IntAct) [PMID 28877994]; SYNPO (IntAct/BioGRID) [PMID 26496610]; TADA2A (BioGRID) [PMID 33961781]; TCIRG1 (BioGRID) [PMID 33961781]; TPCN2 (IntAct/BioGRID) [PMID 28514442, 33961781]; TPX2 (BioGRID) [PMID 33961781]; TRIM25 (BioGRID) [PMID 29117863]; TRIM67 (BioGRID) [PMID 36215168]; TSPAN10 (BioGRID) [PMID 33961781]; TSPAN3 (BioGRID) [PMID 26186194]; TUBB (IntAct/BioGRID) [PMID 28514442]; UBB (IntAct/BioGRID) [PMID 28514442, 33961781]; UBXN7 (BioGRID) [PMID 26389662].
CSNK1G3 interacts with WASF1 (BioGRID) [PMID 35271311]; WASF2 (BioGRID) [PMID 35271311]; YES1 (BioGRID) [PMID 33961781]; YWHAG (BioGRID) [PMID 35271311]; YWHAZ (BioGRID) [PMID 35271311]; ZDHHC5 (IntAct) [PMID 31402609]; ZNF641 (BioGRID) [PMID 33961781]; ZRANB1 (BioGRID) [PMID 35944360].